NSC30930
Homo sapiens, Probes & Drugs

Targets (7):
- ALDH1A1 (aldehyde dehydrogenase 1 family member A1): biochemical pActivity 4.45
- HSD17B10 (hydroxysteroid 17-beta dehydrogenase 10): biochemical pActivity 4.55
- SRD5A2 (steroid 5 alpha-reductase 2): biochemical pActivity 7.4; cellular pActivity 7.4
- KDM4E (lysine demethylase 4E): biochemical pActivity 4.5
- CYP2C9 (cytochrome P450 family 2 subfamily C member 9): biochemical pActivity 4.6
- CYP1A2 (cytochrome P450 family 1 subfamily A member 2): biochemical pActivity 5.2
- HPGD (15-hydroxyprostaglandin dehydrogenase): biochemical pActivity 4.6
